Organism: Homo sapiens
Source: TISSUES (Jensen lab), knowledge channel; confidence from 1 to 5
Aspect: BrendaTissueOBO

Genes annotated directly: confidence 4, UniProtKB-RC (99):
ACSL5, AHCYL2, ANKRD49, ARHGEF38, ASAP3, ATP2B1, B3GNT6, BANK1, BTNL3, C14orf119, CCHCR1, CDC42EP4, CDHR3, CEACAM7, CERS6, CES3, CHN2, CIDEB, COG4, CREB3L3, DCAF10, DENND1C, DHX35, DOCK10, ELP6,
FAM111A, FAM13A, FBXL12, GDPD2, GPATCH4, HCK, HDAC11, HHLA2, HKDC1, IL17RE, KRT24, LRRFIP2, MAGI3, MARCHF1, MEP1B, MEPCE, METTL25, MFN1, MFSD11, MGAM, MICAL1, MLLT6, MS4A12, MUC12, MUC3A,
MUC4, NABP1, ODAPH, P4HTM, PAG1, PAQR5, PEX26, PGPEP1, PID1, PIGG, PLA2G2A, POF1B, PPP1R14D, PPP4R3A, PRDM10, PRR5, PRRC2C, PYCARD, PYY, RHOF, RNF186, RNF20, SCN5A, SLC13A1, SLC38A12,
SLITRK6, SP110, ST13, STAP2, SUSD2, TADA3, TASP1, TERF2IP, TM4SF20, TMEM134, TMEM214, TMEM260, TMIGD1, TOR4A, TRMO, TRMT1, TTC38, VIRMA, VPS35, VSIG10, WDR55, YTHDF1, ZDHHC7, ZNF3

Term: intestinal mucosa
The surface lining of the intestines where the cells absorb nutrients.
Identifier: BTO:0000642
Parent terms: is a mucosa; part of intestine
Child terms with annotated genes: colonic mucosa (50); duodenal mucosa (1); ileal mucosa (43); small intestine mucosa (4); jejunal mucosa (1)
